# RPL30

Organism: Homo sapiens
Source: miEAA, miRTarBase mature

microRNAs (22):
hsa-let-7a-5p, hsa-miR-125a-3p, hsa-miR-16-5p, hsa-miR-19b-1-5p, hsa-miR-19b-2-5p, hsa-miR-20a-5p, hsa-miR-320a-3p, hsa-miR-346, hsa-miR-3665, hsa-miR-3680-3p, hsa-miR-4464, hsa-miR-4477b, hsa-miR-450b-5p, hsa-miR-4748, hsa-miR-507, hsa-miR-557, hsa-miR-6511b-5p, hsa-miR-6516-5p, hsa-miR-657, hsa-miR-6811-5p, hsa-miR-7856-5p, hsa-miR-93-5p
